Relations of Homo sapiens RTN4R in curated interaction databases, through Pathway Commons

RTN4R interacts with ARHGEF25 (IntAct/BioGRID) [PMID 28514442, 33961781]; CKAP4 (IntAct/BioGRID) [PMID 28514442, 33961781]; CRLF1 (BioGRID) [PMID 33961781]; CYB5D2 (BioGRID) [PMID 33961781]; CYLD (BioGRID) [PMID 31067453]; DDX39A (BioGRID) [PMID 32393512]; FCGRT (IntAct/BioGRID) [PMID 28514442]; FGFR4 (BioGRID) [PMID 33961781]; FUT11 (BioGRID) [PMID 33961781]; GANAB (BioGRID) [PMID 33961781]; GLG1 (BioGRID) [PMID 33961781]; GPC1 (BioGRID) [PMID 33961781]; HOXA1 (IntAct/BioGRID) [PMID 32296183]; KIAA0319L (IntAct) [PMID 20697954]; KLHL26 (BioGRID) [PMID 33961781]; LINGO1 (BIND/IntAct/BioGRID/HPRD) [PMID 14966521, 25666623]; LRIG2 (BioGRID) [PMID 33961781]; LRRC32 (BioGRID) [PMID 33961781]; MAG (HPRD) [PMID 12160746]; MGAT5B (BioGRID) [PMID 32296183]; NGFR (BIND/IntAct/BioGRID/HPRD) [PMID 12422217, 14966521, 15694321, 15953414, 25666623]; NGLY1 (BioGRID) [PMID 33961781]; OMG (BioGRID) [PMID 12068310]; OTX1 (IntAct/BioGRID) [PMID 32296183]; P3H3 (BioGRID) [PMID 33961781].
RTN4R interacts with P3H4 (BioGRID) [PMID 33961781]; RHOBTB3 (BioGRID) [PMID 33961781]; RTKN (BIND) [PMID 15694321]; RTN4 (BIND/HPRD) [PMID 11201742, 15694321]; RTN4IP1 (HPRD) [PMID 12160746]; RUSF1 (BioGRID) [PMID 33961781]; S100A9 (IntAct) [PMID 28152021]; SEC11A (BioGRID) [PMID 33961781]; SOAT1 (IntAct/BioGRID) [PMID 28514442, 33961781]; SPCS1 (BioGRID) [PMID 33961781]; SPCS2 (BioGRID) [PMID 33961781]; SPCS3 (BioGRID) [PMID 33961781]; TNFRSF19 (BIND) [PMID 15694321, 15694322]; TRMT2A (BioGRID) [PMID 33961781].
RTN4R is in a complex with LINGO1 (CORUM) [PMID 14966521, 15694322, 17239012]; NGFR (CORUM) [PMID 14966521]; TNFRSF19 (CORUM) [PMID 15694322, 17239012].